# TG(14:0/20:2n6/22:1(13Z))

Organism: Homo sapiens
Source: Harmonizome dataset HMDB Metabolites of Enzymes
Set type: metabolite
Association: protein-metabolite associations by manual literature curation
Measurement: association by literature curation

Genes (34):
APOA1, APOA4, APOA5, APOB, APOC3, APOE, CD36, CEL, CES1, CETP, CPT1A, CPT1B, CPT2, DGAT1, DGAT2, LIPA, LIPC, LIPE, LIPF, LIPG, LPL, MGLL, MOGAT1, MOGAT2, MOGAT3,
MTTP, P4HB, PLB1, PNLIP, PNLIPRP1, PNLIPRP2, PNPLA3, PNPLA4, SLC27A1

Link: http://www.hmdb.ca/metabolites/HMDB42584
